Organism: Homo sapiens
Source: ChEA3 tissue library, osteoblast
Content: genes co-expressed with the factor in samples of this tissue

Co-expressed genes (300):
ECHDC1 ZNF684 SMIM19 HMGN3 PCNP CCDC152 NDUFA5 PPP1R1B PSMA3 PIGX FDX1 MCUR1 SLC47A1 RFK MORN2 ZNG1B PPP2R3C STRBP BRMS1L SDHD SVIP C11orf58 VCF2 CEP20 C10orf71
RP11-572P18.1 TMEM242 BORCS7 DNAJC21 LIPC UBE2B MFF RMDN1 RPL7 SVBP CDADC1 CISD2 SNAPC5 TMEM14A RPL22 EEF1E1 CIBAR1 C1orf54 METAP2 NDUFAF4 COX11 RPS23 RPS12 RAB3IP PYURF
LARP7 CAAP1 FAM229B SREK1IP1 RWDD1 MCMDC2 ANAPC16 ZNF599 PRSS57 LACTB2 POLR3GL TNNC2 SEC62 KCTD19 ITGB1BP1 MOCS2 ARL3 GNG10 TMEM126B LIPT1 COPS5 SMDT1 MKKS LIAS RBIS
GTF2H5 EPX CUTC RPS27 UBA3 EIF3E MED21 SYP SYF2 ZCCHC10 MED4 UTP23 QRSL1 ACAT1 SUMO1 DEMA1 IFT74 AK9 RP9P CDKL3 DBIL5P CREM KGD4 MIF4GD ZNF32
LSM5 MRPS14 AIMP1 GTF2A2 TIMM9 DNAJC19 BCAS2 ATP5PF CRYZL1 CBY1 ZCWPW1 COX6C POLR2K MRPS18C BLOC1S1 CDC26 ENSA GGPS1 BEX5 TMIGD1 TLCD5 AC093826.1 MRPL13 RPL23 TRIAP1
CDNF IGIP EMC2 ESD DNAJC15 MRPL32 ENY2 ZNF3 MPC1 DNAI7 TATDN1 NDUFA6 ACOT13 RAB13 WNT4 ASF1A CRADD CIRSR PIGP CFAP300 ITGAE C10orf143 CEBPZ INO80C FUNDC1
NENF TMEM126A PROP1 DCTN6 NDUFS4 MRPS33 MCTS1 PCNPP2 HSPE1 RPL26 ZRSR2 HMGN5 PSTK HMGB1P17 SELENOK LRRC75A RPL7P61 YBEY SRP9 PAX6 CETN3 SMIM30 MTCP1 SDHAF3 NMI
ETFRF1 RPS27A SEM1 MRPL33 SMIM10L1 RND1 FKBP3 RP11-380D15.2 SF3B6 AC092933.4 MNS1 OR5BD1P CFAP36 SNRPE SETD9 MRPL50 IFTAP SLIRP NDUFB6 ATP5MK SMIM8 IMMP1L AGBL2 CWF19L2 PIN4
POU2F3 CEP19 VPS29 ACYP1 DSCR4 RP11-66N5.2 CWC27 RAD51C ISCA1 MTRES1 SUB1 PRR34 CCDC28A TUBB8P11 OARD1 PES1P1 LCN8 NUDT1 AAMDC NSA2 BPIFA2 TEX101 PRKCH PITPNM3 DBI
CISD1 KRTAP9-8 NDUFB5 PSMG3 LRAT CACYBP ATP5F1E C5orf63 CSKMT PSMG2 PRAMEF33 KIAA1210 CTRC OR4C3 PFDN4 TPRKB ATF1 ZNF271P ZNF326 UQCRB NDUFB3 METTL5 ECEL1P1 BTBD17 MRPL47
LYSMD2 PDCD2 PROKR1 ATP5MJ ASNSD1 PRODH CCDC167 AK6 RPL31 MGST2 NUDCD2 DHFR2 LRRC23 OR4F17 ANKDD1A BLOC1S2 RPL37 PCBD1 HNRNPH3 SKP1 RPS24 ZMAT2 RPS26P45 CENPS SMIM20
COX16 MRPL51 GGT2P GCNT1P5 MTND2P12 KRT8P7 COMMD6 RPAIN GCHFR TMBIM7P COX7B SLC25A53 HTATSF1 SLC35G1 IDNK FOXA2 CWC15 PEX3 TPMT NPHP1 TCEAL2 TMA7 SPATA31D4 PPID NDUFS5

Transcription factor: TBPL1 (TATA-box binding protein like 1)
